Organism: Schizosaccharomyces pombe
Source: PomBase single-locus phenotype annotations (part 1 of 2)

Genes whose perturbation gives this phenotype (520):
- php3: php3delta (deletion, Flow cytometry data) PMID:33260998
- fil1: fil1delta (deletion, Flow cytometry data) PMID:33260998
- hcs1: hcs1-143 (amino_acid_mutation, Not assayed or wild type, cell growth assay) PMID:19366728
- cph1: cph1delta (deletion, Flow cytometry data) PMID:33260998
- dcc1: dcc1delta (deletion, Flow cytometry data) PMID:33260998
- grt1: grt1delta (deletion, Flow cytometry data) PMID:33260998
- cnp3: cnp3delta (deletion, Flow cytometry data) PMID:33260998
- ppr3: ppr3-506 (partial_amino_acid_deletion, Not assayed or wild type, cell growth assay) PMID:19366728
- pkl1: pkl1delta (deletion, Flow cytometry data) PMID:33260998
- SPOM_SPCC417.09C (transcription factor): sdr1delta (deletion, Flow cytometry data) PMID:33260998
- pfd1 (prefoldin subunit 1): pfd1delta (deletion, Flow cytometry data) PMID:33260998
- emc6: emc6delta (deletion, Flow cytometry data) PMID:33260998
- clr5: clr5delta (deletion, Flow cytometry data) PMID:33260998
- mms2: mms2delta (deletion, Flow cytometry data) PMID:33260998
- rrp1: rrp1delta (deletion, Flow cytometry data) PMID:33260998
- not2: not2delta (deletion, Flow cytometry data) PMID:33260998
- wis2: wis2delta (deletion, Flow cytometry data) PMID:33260998
- bqt3: bqt3delta (deletion, Flow cytometry data) PMID:33260998
- epe1: epe1delta (deletion, Flow cytometry data) PMID:33260998
- bqt4: bqt4delta (deletion, Flow cytometry data) PMID:33260998
- snu23: snu23delta (deletion, Flow cytometry data) PMID:33260998
- prp4: prp4-434 (unknown, Not assayed or wild type, cell growth assay) PMID:19366728
- pht1: pht1delta (deletion, Flow cytometry data) PMID:33260998
- ask1: ask1delta (deletion, Flow cytometry data) PMID:33260998
- pap1 (DNA-binding transcription factor, oxidative stress-responsive Pap1/Caf3): pap1delta (deletion, Flow cytometry data) PMID:33260998
- ies2: ies2delta (deletion, Flow cytometry data) PMID:33260998
- cbf12: cbf12delta (deletion, Flow cytometry data) PMID:33260998
- mrz1: mrz1delta (deletion, Flow cytometry data) PMID:33260998
- mre11: mre11delta (deletion, Flow cytometry data) PMID:33260998
- mad2: mad2delta (deletion, Flow cytometry data) PMID:33260998
- pxd1: pxd1delta (deletion, Flow cytometry data) PMID:33260998
- ngg1: ngg1delta (deletion, Flow cytometry data) PMID:33260998
- pof14: pof14delta (deletion, Flow cytometry data) PMID:33260998
- knd1: knd1delta (deletion, Flow cytometry data) PMID:33260998
- rnf10: rnf10delta (deletion, Flow cytometry data) PMID:33260998
- hnt3: hnt3delta (deletion, Flow cytometry data) PMID:33260998
- mto1: mto1delta (deletion, Flow cytometry data) PMID:33260998
- pol4 (DNA polymerase X family): pol4delta (deletion, Flow cytometry data) PMID:33260998
- apm3: apm3delta (deletion, Flow cytometry data) PMID:33260998
- upf1: upf1delta (deletion, Flow cytometry data) PMID:33260998
- mkt1: mkt1delta (deletion, Flow cytometry data) PMID:33260998
- itt1: itt1delta (deletion, Flow cytometry data) PMID:33260998
- png3: png3delta (deletion, Flow cytometry data) PMID:33260998
- urm1: urm1delta (deletion, Flow cytometry data) PMID:33260998
- pfd5: pfd5delta (deletion, Flow cytometry data) PMID:33260998
- rsc4: rsc4delta (deletion, Flow cytometry data) PMID:33260998
- mug30: mug30delta (deletion, Flow cytometry data) PMID:33260998
- swi6: swi6delta (deletion, Flow cytometry data) PMID:33260998
- fep1: fep1delta (deletion, Flow cytometry data) PMID:33260998
- pin1: pin1delta (deletion, Flow cytometry data) PMID:33260998
- shf1: shf1delta (deletion, Flow cytometry data) PMID:33260998
- ung1: ung1delta (deletion, Flow cytometry data) PMID:33260998
- rad16: rad16delta (deletion, Flow cytometry data) PMID:33260998
- oga1: oga1delta (deletion, Flow cytometry data) PMID:33260998
- mis4: mis4-450 (amino_acid_mutation, Not assayed or wild type, cell growth assay) PMID:19366728
- ubc15: ubc15delta (deletion, Flow cytometry data) PMID:33260998
- top2: top2delta (deletion, Flow cytometry data) PMID:33260998
- dnt1: dnt1delta (deletion, Flow cytometry data) PMID:33260998
- fhl1: fhl1delta (deletion, Flow cytometry data) PMID:33260998
- atf31: atf31delta (deletion, Flow cytometry data) PMID:33260998
- ubp8: ubp8delta (deletion, Flow cytometry data) PMID:33260998
- php5: php5delta (deletion, Flow cytometry data) PMID:33260998
- pfd4: pfd4delta (deletion, Flow cytometry data) PMID:33260998
- rex2: rex2delta (deletion, Flow cytometry data) PMID:33260998
- btf3: btf3delta (deletion, Flow cytometry data) PMID:33260998
- nrm1 (protein nrm1): nrm1delta (deletion, Flow cytometry data) PMID:33260998
- bdc1: bdc1delta (deletion, Flow cytometry data) PMID:33260998
- sir2 (histone deacetylase, Sirtuin family, NAD-dependent Sir2): sir2delta (deletion, Flow cytometry data) PMID:33260998
- slm9: slm9delta (deletion, Flow cytometry data) PMID:33260998
- hus1: hus1delta (deletion, Flow cytometry data) PMID:33260998
- spc34 (DASH complex subunit Spc34): spc34delta (deletion, Flow cytometry data) PMID:33260998
- res2: res2delta (deletion, Flow cytometry data) PMID:33260998
- set1 (histone H3-K4 methyltransferase Set1): set1delta (deletion, Flow cytometry data) PMID:33260998
- SPOM_SPAC23C4.09C: SPAC23C4.09cdelta (deletion, Flow cytometry data) PMID:33260998
- pub2 (HECT-type ubiquitin-protein ligase E3 Pub2): pub2delta (deletion, Flow cytometry data) PMID:33260998
- clr4: clr4+ (wild_type, Overexpression, cell growth assay) PMID:27738016; clr4delta (deletion, cell growth assay) PMID:27984744
- php2: php2delta (deletion, Flow cytometry data) PMID:33260998
- mad1: mad1delta (deletion, Flow cytometry data) PMID:33260998
- nap2: nap2delta (deletion, Flow cytometry data) PMID:33260998
- rnf13: rnf13delta (deletion, Flow cytometry data) PMID:33260998
- moc3: moc3delta (deletion, Flow cytometry data) PMID:33260998
- mug184: mug184delta (deletion, Flow cytometry data) PMID:33260998
- sre2 (membrane-tethered transcription factor): sre2delta (deletion, Flow cytometry data) PMID:33260998
- cbf11 (DNA-binding transcription factor, CBF1/Su(H)/LAG-1 family Cbf11): cbf11delta (deletion, Flow cytometry data) PMID:33260998
- rdp1 (RNA-directed RNA polymerase (RDRC) Rdp1): rdp1delta (deletion, cell growth assay) PMID:27984744; rdp1delta (deletion, cell growth assay) PMID:27738016
- rep1: rep1delta (deletion, Flow cytometry data) PMID:33260998
- cyp7 (cyclophilin family peptidyl-prolyl cis-trans isomerase Cyp7): cyp7delta (deletion, Flow cytometry data) PMID:33260998
- tel1: tel1delta (deletion, Flow cytometry data) PMID:33260998
- ssp1: ssp1-412 (amino_acid_mutation, Not assayed or wild type, cell growth assay) PMID:19366728
- atf21 (Atf-CREB family transcription factor Atf21): atf21delta (deletion, Flow cytometry data) PMID:33260998
- obr1: obr1delta (deletion, Flow cytometry data) PMID:33260998
- SPOM_SPAC1327.01C: SPAC1327.01cdelta (deletion, Flow cytometry data) PMID:33260998
- dsc2: dsc2delta (deletion, Flow cytometry data) PMID:33260998
- mcp7: mcp7delta (deletion, Flow cytometry data) PMID:33260998
- dhp1: dhp1-154 (amino_acid_mutation, Not assayed or wild type, cell growth assay) PMID:19366728
- hpz1: hpz1delta (deletion, Flow cytometry data) PMID:33260998
- pku80: pku80delta (deletion, Flow cytometry data) PMID:33260998
- rpn1302: rpn1302delta (deletion, Flow cytometry data) PMID:33260998
- ubc1: ubc1delta (deletion, Flow cytometry data) PMID:33260998
- dsh1: dsh1delta (deletion, Flow cytometry data) PMID:33260998
- rad54: rad54delta (deletion, Flow cytometry data) PMID:33260998
- dad3: dad3delta (deletion, Flow cytometry data) PMID:33260998
- nhp6: nhp6delta (deletion, Flow cytometry data) PMID:33260998
- rad8: rad8delta (deletion, Flow cytometry data) PMID:33260998
- stb3: stb3delta (deletion, Flow cytometry data) PMID:33260998
- ccq1: ccq1delta (deletion, Flow cytometry data) PMID:33260998
- ypt1: ypt1-371 (amino_acid_mutation, Not assayed or wild type, cell growth assay) PMID:19366728
- pdi3: pdi3delta (deletion, Flow cytometry data) PMID:33260998
- SPOM_SPBP4H10.07: SPBP4H10.07delta (deletion, Flow cytometry data) PMID:33260998
- snt2: snt2delta (deletion, Flow cytometry data) PMID:33260998
- rtt106: rtt106delta (deletion, Flow cytometry data) PMID:33260998
- smi1: smi1-284 (partial_amino_acid_deletion, Not assayed or wild type, cell growth assay) PMID:19366728
- cyp8: cyp8delta (deletion, Flow cytometry data) PMID:33260998
- dph4: dph4delta (deletion, Flow cytometry data) PMID:33260998
- ams1: ams1delta (deletion, Flow cytometry data) PMID:33260998
- dbl5: dbl5delta (deletion, Flow cytometry data) PMID:33260998
- tcb2: tcb2delta (deletion, Flow cytometry data) PMID:33260998
- wat1: wat1delta (deletion, Flow cytometry data) PMID:33260998
- msh6: msh6delta (deletion, Flow cytometry data) PMID:33260998
- SPOM_SPAC16E8.13: SPAC16E8.13delta (deletion, Flow cytometry data) PMID:33260998
- pib1: pib1delta (deletion, Flow cytometry data) PMID:33260998
- gsf1: gsf1delta (deletion, Flow cytometry data) PMID:33260998
- swi3: swi3delta (deletion, Flow cytometry data) PMID:33260998
- cdr2 (serine/threonine protein kinase Cdr2): cdr2delta (deletion, Flow cytometry data) PMID:33260998
- ppi1: ppi1delta (deletion, Flow cytometry data) PMID:33260998
- swi2 (DNA recombination mediator Swi2): swi2delta (deletion, Flow cytometry data) PMID:33260998
- SPOM_SPBP4H10.19C: cnx2delta (deletion, Flow cytometry data) PMID:33260998
- SPOM_SPCC777.02: SPCC777.02delta (deletion, Flow cytometry data) PMID:33260998
- dam1: dam1delta (deletion, Flow cytometry data) PMID:33260998
- pfd2: pfd2delta (deletion, Flow cytometry data) PMID:33260998
- sgf11: sgf11delta (deletion, Flow cytometry data) PMID:33260998
- SPOM_SPBC32F12.07C: SPBC32F12.07cdelta (deletion, Flow cytometry data) PMID:33260998
- bye1: bye1delta (deletion, Flow cytometry data) PMID:33260998
- cdc2: cdc2-974 (amino_acid_mutation, Not assayed or wild type, cell growth assay) PMID:19366728
- wdr21: wdr21delta (deletion, Flow cytometry data) PMID:33260998
- set2: set2delta (deletion, Flow cytometry data) PMID:33260998
- csn1: csn1delta (deletion, Flow cytometry data) PMID:33260998
- SPOM_SPAC4H3.01: SPAC4H3.01delta (deletion, Flow cytometry data) PMID:33260998
- SPOM_SPBC530.11C: SPBC530.11cdelta (deletion, Flow cytometry data) PMID:33260998
- thi5: thi5delta (deletion, Flow cytometry data) PMID:33260998
- rsp1: rsp1delta (deletion, Flow cytometry data) PMID:33260998
- dis2: dis2delta (deletion, Flow cytometry data) PMID:33260998
- apn2: apn2delta (deletion, Flow cytometry data) PMID:33260998
- SPOM_SPBC28E12.02: SPBC28E12.02delta (deletion, Flow cytometry data) PMID:33260998
- slx1: slx1delta (deletion, Flow cytometry data) PMID:33260998
- mrp4: mrp4-77 (amino_acid_mutation, Not assayed or wild type, cell growth assay) PMID:33823662
- ppk9: ppk9delta (deletion, Flow cytometry data) PMID:33260998
- tsn1: tsn1delta (deletion, Flow cytometry data) PMID:33260998
- set5: set5delta (deletion, Flow cytometry data) PMID:33260998
- ntu1: ntu1delta (deletion, Flow cytometry data) PMID:33260998
- ssa2: ssa2delta (deletion, Flow cytometry data) PMID:33260998
- prt1: prt1delta (deletion, Flow cytometry data) PMID:33260998
- sgo1: sgo1delta (deletion, Flow cytometry data) PMID:33260998
- uve1: uve1delta (deletion, Flow cytometry data) PMID:33260998
- sec17 (alpha SNAP): sec17-259 (amino_acid_mutation, Not assayed or wild type, cell growth assay) PMID:19366728
- thp1: thp1delta (deletion, Flow cytometry data) PMID:33260998
- not3: not3delta (deletion, Flow cytometry data) PMID:33260998
- pqr1: pqr1-C412A (amino_acid_mutation, Not assayed or wild type, cell growth assay) PMID:34147496; pqr1-1-327 (partial_amino_acid_deletion, Not assayed or wild type, cell growth assay) PMID:34147496; pqr1-deltaRING (partial_amino_acid_deletion, Not assayed or wild type, cell growth assay) PMID:34147496; 3 more
- pmt3: pmt3delta (deletion, Flow cytometry data) PMID:33260998
- dsc3: dsc3delta (deletion, Flow cytometry data) PMID:33260998
- cid12: cid12delta (deletion, Flow cytometry data) PMID:33260998
- pob3: pob3delta (deletion, Flow cytometry data) PMID:33260998
- nht1: nht1delta (deletion, Flow cytometry data) PMID:33260998
- rad51: rad51delta (deletion, Flow cytometry data) PMID:33260998
- swd1: swd1delta (deletion, Flow cytometry data) PMID:33260998
- mrc1 (claspin): mrc1delta (deletion, Flow cytometry data) PMID:33260998
- pli1: pli1delta (deletion, Flow cytometry data) PMID:33260998
- pof13: pof13delta (deletion, Flow cytometry data) PMID:33260998
- ufd2: ufd2delta (deletion, Flow cytometry data) PMID:33260998
- vps11 (HOPs complex subunit Pep5/Vps11): vps11-973 (partial_amino_acid_deletion, Not assayed or wild type, cell growth assay) PMID:19366728
- rad9: rad9delta (deletion, Flow cytometry data) PMID:33260998
- smd3: smd3delta (deletion, Flow cytometry data) PMID:33260998; smd3-584 (unknown, Not assayed or wild type, cell growth assay) PMID:19366728
- ago1: ago1delta (deletion, Flow cytometry data) PMID:33260998; ago1delta (deletion, cell growth assay) PMID:27984744; ago1delta (deletion, cell growth assay) PMID:27738016
- SPOM_SPBC3E7.09: SPBC3E7.09delta (deletion, Flow cytometry data) PMID:33260998
- ubc7: ubc7delta (deletion, Flow cytometry data) PMID:33260998
- chk1 (protein kinase Chk1): chk1delta (deletion, Flow cytometry data) PMID:33260998
- swi10: swi10delta (deletion, Flow cytometry data) PMID:33260998
- mpd1: mpd1delta (deletion, Flow cytometry data) PMID:33260998
- lon1: lon1delta (deletion, Flow cytometry data) PMID:33260998
- hhp1: hhp1delta (deletion, Flow cytometry data) PMID:33260998
- snf5: snf5delta (deletion, Flow cytometry data) PMID:33260998
- rmn1: rmn1delta (deletion, Flow cytometry data) PMID:33260998
- arz1: arz1delta (deletion, Flow cytometry data) PMID:33260998
- nap1: nap1delta (deletion, Flow cytometry data) PMID:33260998
- sgo2: sgo2delta (deletion, Flow cytometry data) PMID:33260998
- brc1: brc1delta (deletion, Flow cytometry data) PMID:33260998
- igo1: igo1delta (deletion, Flow cytometry data) PMID:33260998
- nto1: nto1delta (deletion, Flow cytometry data) PMID:33260998
- sfp1: sfp1delta (deletion, Flow cytometry data) PMID:33260998
- mis16: mis16-33-splicing_site (unknown, Not assayed or wild type, cell growth assay) PMID:19366728
- tlh2: tlh2delta (deletion, Flow cytometry data) PMID:33260998
- xap5: xap5delta (deletion, Flow cytometry data) PMID:33260998
- cts1: cts1-901 (unknown, Not assayed or wild type, cell growth assay) PMID:19366728
- prw1: prw1delta (deletion, Flow cytometry data) PMID:33260998
- pex12: pex12delta (deletion, Flow cytometry data) PMID:33260998
- mnn9: mnn9-459 (unknown, Not assayed or wild type, cell growth assay) PMID:19366728
- nbl1: nbl1delta (deletion, Flow cytometry data) PMID:33260998
- pac4: pac4delta (deletion, Flow cytometry data) PMID:33260998
- rec11: rec11delta (deletion, Flow cytometry data) PMID:33260998
- sea4: sea4delta (deletion, Flow cytometry data) PMID:33260998
- esc1: esc1delta (deletion, Flow cytometry data) PMID:33260998
- rev1: rev1delta (deletion, Flow cytometry data) PMID:33260998
- ubi1: ubi1delta (deletion, Flow cytometry data) PMID:33260998
- klp5: klp5delta (deletion, Flow cytometry data) PMID:33260998
- fft1: fft1delta (deletion, Flow cytometry data) PMID:33260998
- rdl1: rdl1delta (deletion, Flow cytometry data) PMID:33260998
- tas3: tas3delta (deletion, Flow cytometry data) PMID:33260998
- hrd1: hrd1delta (deletion, Flow cytometry data) PMID:33260998
- adl1: adl1delta (deletion, Flow cytometry data) PMID:33260998
- tdp1: tdp1delta (deletion, Flow cytometry data) PMID:33260998
- git1: git1delta (deletion, Flow cytometry data) PMID:33260998
- mad3 (mitotic spindle checkpoint protein Mad3): mad3delta (deletion, Flow cytometry data) PMID:33260998
- atp11: atp11delta (deletion, Flow cytometry data) PMID:33260998
- mph1: mph1delta (deletion, Flow cytometry data) PMID:33260998
- arp42: arp42delta (deletion, Flow cytometry data) PMID:33260998
- chz1: chz1delta (deletion, Flow cytometry data) PMID:33260998
- poz1: poz1delta (deletion, Flow cytometry data) PMID:33260998
- irs4: irs4delta (deletion, Flow cytometry data) PMID:33260998
- SPOM_SPAC11D3.16C: SPAC11D3.16cdelta (deletion, Flow cytometry data) PMID:33260998
- myh1: myh1delta (deletion, Flow cytometry data) PMID:33260998
- tfg3: tfg3delta (deletion, Flow cytometry data) PMID:33260998
- nat10: nat10-447 (amino_acid_mutation, Not assayed or wild type, cell growth assay) PMID:19366728
- whi5: whi5delta (deletion, Flow cytometry data) PMID:33260998
- msd1: msd1delta (deletion, Flow cytometry data) PMID:33260998
- thi1: thi1delta (deletion, Flow cytometry data) PMID:33260998
- pac2: pac2delta (deletion, Flow cytometry data) PMID:33260998
- leo1: leo1delta (deletion, Flow cytometry data) PMID:33260998; leo1delta (deletion, Flow cytometry data) PMID:31315658
- ani1: ani1delta (deletion, Flow cytometry data) PMID:33260998
- cdm1: cdm1delta (deletion, Flow cytometry data) PMID:33260998
- sws1: sws1delta (deletion, Flow cytometry data) PMID:33260998
- SPOM_SPAC3H8.08C: SPAC3H8.08cdelta (deletion, Flow cytometry data) PMID:33260998
- vtc4: vtc4delta (deletion, Flow cytometry data) PMID:33260998
- chp2: chp2delta (deletion, Flow cytometry data) PMID:33260998
- hsp16 (heat shock protein Hsp16): hsp16delta (deletion, Flow cytometry data) PMID:33260998
- rec12 (DNA topoisomerase type II (DSB-forming) Rec12/Spo11): rec12delta (deletion, Flow cytometry data) PMID:33260998
- SPOM_SPCC18.03: SPCC18.03delta (deletion, Flow cytometry data) PMID:33260998
- ctf18: ctf18delta (deletion, Flow cytometry data) PMID:33260998
- rpn502: rpn502delta (deletion, Flow cytometry data) PMID:33260998
- spf31: spf31delta (deletion, Flow cytometry data) PMID:33260998
- SPOM_SPBC1773.12: SPBC1773.12delta (deletion, Flow cytometry data) PMID:33260998
- jmj2: jmj2delta (deletion, Flow cytometry data) PMID:33260998
- mug165: mug165delta (deletion, Flow cytometry data) PMID:33260998
- lub1: lub1delta (deletion, Flow cytometry data) PMID:33260998
- bub1: bub1delta (deletion, Flow cytometry data) PMID:33260998
- rev7 (DNA polymerase zeta Rev7): rev7delta (deletion, Flow cytometry data) PMID:33260998
- SPOM_SPAC1687.14C: SPAC1687.14cdelta (deletion, Flow cytometry data) PMID:33260998
- gid2: gid2delta (deletion, Flow cytometry data) PMID:33260998
- atf1: atf1delta (deletion, Flow cytometry data) PMID:33260998
- slx4: slx4delta (deletion, Flow cytometry data) PMID:33260998
- hhp2: hhp2delta (deletion, Flow cytometry data) PMID:33260998
- cbh2 (CENP-B protein 2): cbh2delta (deletion, Flow cytometry data) PMID:33260998
- hhf3: hhf3delta (deletion, Flow cytometry data) PMID:33260998
- kpa1: kpa1delta (deletion, Flow cytometry data) PMID:33260998
- SPOM_SPAC30D11.14C: SPAC30D11.14cdelta (deletion, Flow cytometry data) PMID:33260998
- lcl3: lcl3delta (deletion, Flow cytometry data) PMID:33260998

Phenotype: loss of viability in G0
A cell population phenotype in which a smaller than normal proportion of cells in the population remains viable after entering G0 phase.
Identifier: FYPO:0006518
Synonyms: loss of viability in cell quiescence; loss of viability in quiescence
Parent terms: is a loss of viability upon nitrogen starvation
